# renal vesicle progenitor cell differentiation (GO:0072184)

Organism: Mus musculus
Source: miEAA, GO Annotations indirect mature

microRNAs (3):
mmu-miR-20a-5p, mmu-miR-17-5p, mmu-miR-155-5p
